anal squamous cell carcinoma
Homo sapiens, Harmonizome dataset DISEASES Text-mining Gene-Disease Association Evidence Scores

An anal carcinoma that arises near the squamocolumnar junction. (Human Disease Ontology, DOID_5525)

Set type: disease
Association: gene-disease associations from automated text-mining of biomedical literature
Measurement: association by text-mining

Genes (42):
- APOLD1 (apolipoprotein L domain containing 1)
- ARMC10 (armadillo repeat containing 10)
- KERA (keratocan)
- CD6 (CD6 molecule)
- MCM5 (minichromosome maintenance complex component 5)
- KRT4 (keratin 4)
- UPK3A (uroplakin 3A)
- LSS (lanosterol synthase)
- KRT17 (keratin 17)
- WIPF2 (WAS/WASL interacting protein family member 2)
- CD4 (CD4 molecule)
- CHKA (choline kinase alpha)
- MCM2 (minichromosome maintenance complex component 2)
- CYLD (CYLD lysine 63 deubiquitinase)
- MCM7 (minichromosome maintenance complex component 7)
- CDKN2A (cyclin dependent kinase inhibitor 2A)
- TGFBR1 (transforming growth factor beta receptor 1)
- ANXA1 (annexin A1)
- TP53 (tumor protein p53)
- VWF (von Willebrand factor)
- F12 (coagulation factor XII)
- PTGER4 (prostaglandin E receptor 4)
- CARTPT (CART prepropeptide)
- CD68 (CD68 molecule)
- PTPRC (protein tyrosine phosphatase receptor type C)
- GATA3 (GATA binding protein 3)
- CD27 (CD27 molecule)
- PIK3CA (phosphatidylinositol-4,5-bisphosphate 3-kinase catalytic subunit alpha)
- GZMB (granzyme B)
- PTH (parathyroid hormone)
- CFH (complement factor H)
- B3GAT1 (beta-1,3-glucuronyltransferase 1)
- PTHLH (parathyroid hormone like hormone)
- NPS (neuropeptide S)
- POMC (proopiomelanocortin)
- KRT20 (keratin 20)
- B2M (beta-2-microglobulin)
- ACP3 (acid phosphatase 3)
- ENO2 (enolase 2)
- KRT7 (keratin 7)
- HBA1 (hemoglobin subunit alpha 1)
- HBA2 (hemoglobin subunit alpha 2)
